microRNA set: Glycosaminoglycan biosynthesis - keratan sulfate
Species: Homo sapiens
Database: miEAA, miRPathDB KEGG mature

microRNAs (3):
- hsa-miR-888-5p
- hsa-miR-3145-5p
- hsa-miR-550b-2-5p
